Organism: Homo sapiens
Source: Harmonizome dataset Pathway Commons Protein-Protein Interactions
Set type: interacting protein
Association: protein-protein associations from low-throughput or high-throughput protein-protein interaction data
Measurement: association by data aggregation

Genes (12):
- CCNB1 (cyclin B1)
- MAPK6 (mitogen-activated protein kinase 6)
- MYC (MYC proto-oncogene, bHLH transcription factor)
- WDR18 (WD repeat domain 18)
- SDF4 (stromal cell derived factor 4)
- INSR (insulin receptor)
- S100P (S100 calcium binding protein P)
- HUWE1 (HECT, UBA and WWE domain containing E3 ubiquitin protein ligase 1)
- CDC37 (cell division cycle 37, HSP90 cochaperone)
- JUN (Jun proto-oncogene, AP-1 transcription factor subunit)
- ZNF223 (zinc finger protein 223)
- NRF1 (nuclear respiratory factor 1)

Set: MOK
MOK protein kinase. This gene belongs to the MAP kinase superfamily. The gene was found to be regulated by caudal type transcription factor 2 (Cdx2) protein. The encoded protein, which is localized to epithelial cells in the intestinal crypt, may play a role in growth arrest and differentiation of cells of upper crypt and lower villus regions. Multiple alternatively spliced transcript variants encoding different isoforms have been observed for this gene. [provided by RefSeq, Dec 2012] (NCBI Entrez Gene Database, 5891)
Link: http://www.ncbi.nlm.nih.gov/gene/5891
